Organism: Homo sapiens
Source: DIANA-TarBase v9

Targets supported by Chimeric fragments (5):
AKAP13 CSTF2T RPS6KC1 SLC35F5 TMEM201

Targets supported by Chimeric fragments, HITS-CLIP (2):
- CNOT2 (CCR4-NOT transcription complex subunit 2)
- SCML2 (Scm polycomb group protein like 2)

Targets supported by Chimeric fragments, HITS-CLIP, qCLASH (1):
CSNK1A1

Targets supported by HITS-CLIP (462):
ABAT, ABR, ACSL4, ACSL6, ACSS2, ACVR2A, ADAMTS1, AFF4, AHCYL1, AKR1A1, AKT1S1, ALAS1, AMER2, AMIGO1, ANKRD12, ANKRD17, ANLN, ANO4, APTX, ARF1, ARFGEF1, ARHGAP26, ARHGAP32, ARID1A, ARMCX2,
ARPC2, ASF1A, ATP6V1C1, ATP6V1G1, ATXN1, ATXN7, ATXN7L1, AUTS2, AVL9, B4GALNT1, BAZ2A, BCL6, BCLAF1, BICRAL, BIRC6, BLTP3B, BPGM, BPNT2, BRD10, BTG1, BUB1B, C11orf87, C8orf34, C9orf78, CACNB1,
CALD1, CAMK2G, CAND1, CARMIL1, CBLN2, CCAR2, CCNJ, CCNL1, CDC42BPA, CDH13, CDH5, CDS2, CEP120, CHCHD4, CHD2, CHD5, CHML, CNIH1, CNOT8, COA7, COL12A1, COL24A1, COL4A1, COMTD1, COPS2,
CPSF2, CRACD, CSMD3, CSNK1G1, CSTF1, CTBP2, CTDP1, CTNNA2, CTPS2, CTTNBP2, CUL2, CUZD1, CWC22, CYFIP2, CYRIB, DAPK1, DBT, DCHS1, DDHD1, DENND5A, DGKE, DHTKD1, DHX35, DIDO1, DIP2A,
DIP2C, DLC1, DLG2, DLG5, DLGAP1, DNAJA2, DNAJA4, DNAJB1, DNAL1, DNM3, DOCK5, DOCK7, DOP1A, DOP1B, DTX3L, DYNC1H1, DZIP3, ECHS1, EDRF1, EEF1A2, EFNB2, EIF1, EIF4EBP1, EIF4G1, EIF4G2,
EIF5, EML6, ENSG00000255639, ENSG00000285542, ENSG00000285827, ENSG00000288637, ENSG00000288710, ENTPD4, EPB41L4B, EPHA4, EPHA5, EPHA7, ERLIN1, ESF1, EXOC2, EXTL3, FADS2, FAF2, FAM107A, FAM117B, FAM135A, FAM24B-CUZD1, FAM47E-STBD1, FASTKD1, FAT3,
FBXO25, FBXO28, FBXO45, FBXW8, FGF12, FGFR1OP2, FHL1, FMNL2, FSTL4, FUBP3, FUCA1, FZD3, G3BP2, GABBR1, GABRB2, GAN, GANAB, GBA1, GFM2, GIGYF2, GLCE, GLUD2, GLYR1, GMPR2, GNG3,
GNPNAT1, GOLGB1, GPBP1, GPC6, GPR158, GRAMD1A, GRIA2, GRIA3, GRM3, HABP4, HACE1, HADHA, HCFC1, HEATR5B, HIVEP2, HK1, HNRNPA0, HNRNPA2B1, HNRNPA3, HSPA9, HSPG2, IDS, IFIT1, IFT80, IGF2R,
ILF3, INPP4A, INSM1, JARID2, KCND2, KDM1A, KHDC4, KIAA2013, KIF1A, KIF1B, KITLG, KLC2, KLHL20, KLHL24, KLLN, KMT2A, KPNA3, LAMA2, LARP4B, LARS1, LATS2, LEMD3, LEO1, LGALS8, LIMCH1,
LRIG2, LRP12, LRRC40, LUC7L3, LYPLA1, M6PR, MACO1, MAGI1, MAP1B, MAP1LC3B2, MAP2, MAP4K4, MAPK8, MAPKAP1, MAPT, MARCHF2, MARK1, MBNL1, MBP, MEAF6, MEF2C, MEX3A, MGAT3, MID2, MIDEAS,
MIOS, MKLN1, MMP16, MRPL15, MT3, MTSS1, MYCBP2, MYH11, MYO10, MYO18A, MYO9A, N4BP2, NAA25, NAP1L2, NAV1, NCAM1, NCAPG2, NCK1, NCOA3, NDUFA9, NEK6, NEO1, NIPBL, NME2, NME4,
NPEPPS, NSD1, NSD2, NUB1, NUDT9, OAT, OGT, OLA1, OTUD1, P4HB, PALM2AKAP2, PAQR8, PCDHGA3, PCNX1, PDCD10, PEDS1-UBE2V1, PGAP1, PHF3, PHF6, PITPNB, PLCXD3, PLEKHA5, PLXDC2, PNISR, POLK,
PPIG, PPIL4, PPP1R11, PPP1R12A, PPP1R12B, PPP1R3E, PPP6R3, PRDM2, PRDM8, PRELID3A, PRELID3B, PREX2, PRMT2IP, PRTG, PSD, PSMB7, PSMC2, PSME4, PTEN, PTPN13, PTPRD, PTPRF, PURB, RAB2A, RAB3GAP1,
RALGAPB, RAPGEF2, RASA1, RBFOX2, RBM15, RBM39, RBM5, RBM6, RCOR3, REPS2, RESF1, RETREG3, RGL1, RGPD2, RGPD3, RGS3, RHOBTB3, RICTOR, RMND5A, RNF149, RO60, ROCK2, RPL7L1, RRP15, RTN1,
SASH1, SATB2, SCAF11, SCAF8, SCAI, SCN1A, SCN8A, SCRG1, SDCBP, SDR42E1, SEC24A, SEMA4F, SEPSECS, SETD5, SFXN1, SLC12A5, SLC25A4, SLC4A8, SLC6A15, SLITRK5, SMC3, SMIM15, SNAPC3, SND1, SNRNP48,
SNTB1, SNX13, SNX27, SNX30, SOCS4, SOS2, SPRED2, SRF, SRGAP3, SRSF5, ST6GALNAC1, STAT5B, STBD1, STIM1, STMN2, STXBP3, STXBP5, SUZ12, SVIL, SYNE1, SYT16, SYTL2, TATDN3, TBC1D16, TBC1D23,
TBCE, TBL1XR1, TCERG1, TES, TFIP11, THRA, TM9SF2, TMBIM1, TMED7, TMEM120B, TMEM263, TMEM35A, TNPO3, TP53BP2, TPPP, TPX2, TRIM2, TRPC1, TSLIG3A, TSN, TSPAN14, TSTD2, TTC28, UBAP2L, UBE2I,
UBR5, UBTD2, UCK2, USP14, USP47, VPS36, VPS39, VWA8, VWF, WAC, WDR26, WDR48, WDR6, WDR81, XRN2, YLPM1, YPEL5, ZBED3, ZBTB18, ZBTB20, ZBTB44, ZC2HC1A, ZC3H7B, ZDHHC13, ZDHHC4,
ZFHX4, ZFP91-CNTF, ZFYVE16, ZHX3, ZMYND8, ZNF106, ZNF281, ZNF362, ZNF398, ZNF700, ZNF736, ZNF790

Targets supported by HITS-CLIP, PAR-CLIP (22):
AP2B1, CCND2, CCNT2, CPSF6, DMXL2, ETNK1, FBXW7, FNIP1, HERC2, KIF5B, KMT2D, KPNB1, NME1-NME2, PIM2, PRKCE, RRAGC, SBNO1, SPTAN1, SRSF7, TIA1, YWHAZ, ZZZ3

Targets supported by HITS-CLIP, PAR-CLIP, qCLASH (1):
- ATP5F1B (ATP synthase F1 subunit beta)

Targets supported by HITS-CLIP, qCLASH (8):
PXK SYNCRIP SS18 PGM2 ZFP91 FEM1B XRCC5 NQO1

Targets supported by PAR-CLIP (195):
AARS1, ADAM9, ADK, ADNP, AGO1, AHCY, AKAP9, ANGPTL5, ANKFY1, ANKRD10, AP1G1, APOLD1, ARID2, ASB1, AXIN2, BICD2, BRD2, BRPF3, CACNG4, CAPRIN1, CASP8, CBFA2T2, CBFB, CCND1, CCT4,
CCT6A, CD2AP, CDC34, CEMIP2, CENPF, CERS6, CHERP, CNTNAP1, CPTP, CTSC, DAZAP2, DDX17, DDX43, DDX6, DEPDC1, DIP2B, DNAJC14, DPF2, DUSP12, DYNLL2, EDC4, EEF2, EFNA3, EIF4A1, EIF5A,
EIPR1, ELAPOR1, ELOVL4, ENO1, EPC1, EXO1, FAM120B, FAM222A, FAT1, FAU, FBL, FBXO11, FLCN, FOXN2, GAPDH, GNA13, GPR180, GPRIN3, H2BC15, H3-3B, H4C4, HNRNPDL, HNRNPM, HS2ST1, IGF2BP3,
ING4, IPMK, ITGAV, KAT6A, KBTBD7, KDM7A, KIF23, KLHL18, KLHL28, KMT2C, LIFR, LIPA, LMNB1, LOC112694756, MAFG, MAN1B1, MAP3K3, MARCHF7, MAX, MBTD1, MED14, MICB, MIDN, MIER3, MKI67,
MON2, MYLIP, MYO1D, NLE1, NOP2, NR1H4, NR6A1, NT5DC2, NUCLEOLIN, OAZ2, OR1B1, PDE12, PGK1, PHF23, POLR2K, PPFIA1, PRSS23, PSMC5, PSMC6, PSMD12, PSMD14, PSME3, PSMG2, PTGES3, RAB12,
RAD1, RBX1, REST, RORA, RPL8, RPS6KB1, RTF2, SAP130, SCAF4, SECISBP2L, SEPTIN10, SERPINB9, SETBP1, SETDB1, SF1, SF3B1, SLC11A2, SLC23A2, SLC30A7, SLC71A2, SMARCD2, SMCO4, SMOX, SNX18, SNX8,
SPHKAP, SPTA1, SRRM2, SRSF1, SRSF11, SSH2, STAT6, STT3B, SUMO3, SYPL1, TANC2, TAOK2, TBC1D17, TEX261, TMA16, TMEM126B, TMEM39B, TMEM87A, TNRC6A, TOR1AIP2, TRAP1, TRAPPC14, TRIM71, TRPS1, TSLIG2,
UBE2O, UBP1, UHMK1, VASH1, VPS13C, VWDE, WDFY3, WDR33, WDR82, WNT10B, XPOT, YWHAE, ZBTB34, ZC3H10, ZFX, ZIC5, ZMYM2, ZNF226, ZNF518A, ZSWIM1

Targets supported by PAR-CLIP, qCLASH (4):
LDLR, MT-ND4, MBD3, PANK3

Targets supported by qCLASH (36):
ACTN1 ADGRA3 ATPAF1 ATXN7L3B C5orf15 CAMLG COG3 DCK DDB2 EGR1 ENSG00000198211 GPN1 GTF2I H2BC9 HIF1A HSPA8 ITGB4 KIAA1549 LAPTM4B MRFAP1 MT-CO1 MT-ND3 MT-ND4L PIK3C3 PRIM2
PTTG1 RGPD5 RSL1D1 SGTB TMEM43 TPI1 XAB2 ZFPM1 ZNF608 ZNF681 ZNF703

microRNA: hsa-miR-188-5p
